GOBP_VASCULAR_ENDOTHELIAL_GROWTH_FACTOR_RECEPTOR_SIGNALING_PATHWAY
Homo sapiens, MSigDB 2026.2.Hs, GO biological process

vascular endothelial growth factor receptor signaling pathway

Exact source: GO:0048010

Members (56):
MIR1224, VEGFA, PDCD6, DAB2IP, PTPN1, GRB10, ITGA5, PTK2, MIR296, VAV1, SRC, ARNT, ITGB3, PRKD2, MT3, MIR200C, MAPK14, PRKD1, VAV2, FYN, PTK2B, MAPKAPK2, CADM4, VEGFB, HGS,
HIF1AN, NEDD4, SULF1, PGF, MAPKAPK3, FLT1, DLL1, PAK2, HIF1A, HHEX, FLT4, VEGFD, SLC31A1, NRP1, VEGFC, ROBO1, VTN, KDR, IL1B, PRKCB, HSPB1, XBP1, BCAR1, EMILIN1, CLEC14A,
TMEM204, EPN2, MIR10B, MMRN2, MIR10A, AXL
